Nova syndrome
Homo sapiens, Enrichr library Rare Diseases GeneRIF ARCHS4 Predictions

Set type: genes associated with a disease
Resource: https://www.ncbi.nlm.nih.gov/gene/about-generif

Genes (200):
PCYT2, VTN, SLC4A2, PLXNB2, C2, SRC, SEC16A, FGL1, PCNX3, APOC4-APOC2, HPN, BCL9L, IGFBP1, HPR, HNRNPUL1, DOT1L, C5, ERF, PRODH2, VAV2, ACIN1, LAMB2, NUMA1, KDM5C, NID1,
AGFG2, SERPINA5, HNF4A, ZSWIM8, PKD1P1, TBC1D9B, RPTOR, ASGR1, GLTPD2, CIC, NUCB1, AKT1, MOGS, GAK, DNM2, UGT2B10, TM9SF4, COL27A1, FGA, NOMO2, UBR4, TRAF7, MST1, KHNYN, ITIH1,
F7, SERPINA7, C8A, PROC, AMBP, NPLOC4, APOH, SCAF1, SLC26A1, SERPINA1, ANAPC2, INF2, MBL2, HDLBP, SYMPK, SLC39A14, CFB, ARHGEF10L, SMG5, SERPINA11, PHRF1, FGFR4, CUL7, C3, HGFAC,
ATRN, CENPB, FOXP4, ASGR2, BAG6, ARHGEF11, RAI1, LASP1, CYP2D6, F2, CPB2, TMEM63B, CERS2, ZNF512B, EIF4G1, AGXT, CRYAA, CFI, MGAT4B, ITIH3, NOMO1, PCSK6, SERPIND1, G6PC1, GJB1,
LRP5, P4HB, DUSP9, F11, ATXN2L, ATXN7L3, INTS1, PC, RRBP1, CHPF, AGPAT3, PLCG1, BLTP2, ORM1, SERPINF2, COL18A1, NCOR2, APOA5, A2M, STARD10, SUPT6H, PRRC2A, GLUD1, RUSF1, ALDH4A1,
FTCD, LRP1, MINK1, SDF4, MAVS, ERGIC1, SERPINA4, SLC2A2, HUWE1, RP11-958N24.1, AHSG, PIEZO1, SLC12A4, ERBB3, FGB, SEMA4G, AGT, ANKRD52, ADH6, GANAB, CDC42BPB, ALB, GPC3, ARFGAP1, BPIFB2,
APOB, AKT1S1, HPD, ARHGAP35, ZC3H7B, SLC38A10, HTT, RP11-1212A22.1, C4A, INPPL1, UPF1, HGD, H6PD, SRCAP, SEC61A1, C2orf72, MAT1A, NDST1, SURF4, NOP9, APOA2, PLG, GAA, C4B_2, ITIH2,
MGRN1, PPP6R2, TNRC18, SLC38A3, APOM, ORM2, PAH, GRINA, FKBP10, DVL3, SRRM2, LSS, GCN1, SBF1, SERPINC1, NECTIN2, EPHX1, TF, POR, OGFR, MLLT6, MST1P2, SEPTIN9, SLC39A7, TAOK2
